microRNA set: cerebellar climbing fiber to Purkinje cell synapse (GO:0150053)
Species: Mus musculus
Database: miEAA, GO Annotations indirect mature

microRNAs (39):
- mmu-miR-743a-3p
- mmu-miR-466d-3p
- mmu-miR-410-3p
- mmu-miR-362-5p
- mmu-miR-142a-5p
- mmu-miR-26a-5p
- mmu-miR-5121
- mmu-miR-743b-3p
- mmu-miR-181a-5p
- mmu-miR-669m-3p
- mmu-miR-340-5p
- mmu-miR-194-5p
- mmu-miR-1969
- mmu-miR-425-5p
- mmu-miR-329-3p
- mmu-miR-15a-5p
- mmu-miR-297b-3p
- mmu-miR-200b-3p
- mmu-miR-466i-3p
- mmu-miR-344e-3p
- mmu-miR-3086-3p
- mmu-miR-429-3p
- mmu-miR-466e-3p
- mmu-miR-124-3p
- mmu-miR-466a-3p
- mmu-miR-344d-3p
- mmu-miR-467g
- mmu-miR-880-3p
- mmu-miR-2861
- mmu-miR-3091-3p
- mmu-miR-200c-3p
- mmu-miR-139-3p
- mmu-miR-509-5p
- mmu-miR-3967
- mmu-miR-466n-3p
- mmu-miR-369-3p
- mmu-miR-374b-5p
- mmu-miR-362-3p
- mmu-miR-223-3p
